mitochondrion-mitochondrion outer membrane tether activity
Gallus gallus, Gene Ontology annotations

The binding activity of a molecule that brings together two mitochondrion membranes via membrane lipid binding or by interacting with a mitochondrial outer membrane protein, to establish or maintain the localization of the mitochondrion.

Identifier: GO:0160204
Parent terms: is a membrane-membrane adaptor activity
Aspect: molecular function
Evidence codes: IEA electronic annotation

Genes annotated directly (2):
- TRABD (TraB domain containing): enables, IEA
- NME3 (NME/NM23 nucleoside diphosphate kinase 3): enables, IEA
